# PMC6812587 F2

Organism: Homo sapiens
Source: Enrichr library PFOCR Pathways 2023
Set type: genes read from a pathway figure of a published paper
Resource: https://pfocr.wikipathways.org/

Genes (9):
NOS2 ATG5 SMS ARG1 SMS-PS SMOX ARG2 SRM ABHD5

Study: PMC6812587
